Set: RVB2
Organism: Saccharomyces cerevisiae
Source: YeastEnrichr library PPI Hubs BioGRID 2018
Set type: interaction partners of the named gene

Genes (376):
DSN1, PIH1, RPL15A, ZNG1, TOM1, MEU1, RPT2, IES1, IES4, GLT1, SPT21, MEC1, ILS1, RAD5, NHP10, RPN3, TMA19, PRE6, PFK2, IOC3, SPT8, RPO21, NPL3, GRS1, ARP5,
RPN10, RSA1, MCM3, SSA3, SSB2, VPS71, HTA1, URE2, CBF5, RPN6, NPA3, RPL25, RPL35A, RPL14A, ADE5, SRO9, RPN13, ARP6, GDH1, TGL4, CDC48, IES5, RPP2A, ACC1, PRP22,
ADH1, TAF1, TAF6, YHM2, RAD51, RPS26B, GCN5, RPL32, PUF4, RPN2, FAS2, SES1, POR1, YEF3, SDS22, CCT3, DIT1, DBP7, RPL36B, YAF9, MSH6, HHT1, DED81, PFK1, YGR130C,
SPT10, CAR2, RPS7B, DMC1, STM1, RPS15, DBF2, MDJ1, SMC3, LSM12, RPT6, RPC82, LSB3, TRS20, PPH22, RPS9B, REA1, RPS10A, RPL20B, AIM4, GCN1, RPS3, SEH1, RPL8B, TRM82,
ALD5, CDC39, PRP28, MMS22, PIF1, RPL28, RVS167, CKB2, VMA1, SUS1, APS1, ARO1, LAT1, LEO1, URN1, SIS1, ILV5, VMA2, RFC4, RPL33B, NOG2, NOP1, RPS2, PDC5, TAF2,
GEA1, KAR2, PMA1, CHA1, RRP3, BUB3, DNM1, RPN11, MPT5, BMH1, GFA1, ADE6, SEC27, MAE1, VPS72, VPS13, SSZ1, PDA1, FAS1, PRP31, RPS0A, CPR1, RSC8, CDC10, TCP1,
ARF1, INO80, ORC1, SNR17B, NAB6, TAO3, OLA1, SRM1, RPS26A, RPL6A, YGL039W, FAA4, WTM1, NPL6, PBP2, GCD14, YTA7, PDB1, RNR1, IES6, SIZ1, FUR1, SWC3, TRM1, CCT8,
TUB2, ACT1, TAF14, RSC9, CSE4, EFT1, SEC53, RPL17A, SWR1, CCT7, HHF1, STD1, ALD6, RSC3, LEU1, RPL24A, NOP58, GPR1, ULS1, MCM4, STE5, UBC, PGI1, FBA1, SWC4,
GPN3, HOM2, ARP8, GUP2, SHQ1, RFC5, YHB1, CDC13, URA2, RPN12, ASC1, YLR227W-B, MIR1, TIF34, HSP104, GCN20, RPL26B, RET1, ECM30, TIF1, PMR1, RPL2A, RPL24B, MLF3, GTR2,
TEL2, VID27, RPL6B, TEF4, SMC4, ILV1, SWC5, HSC82, CPA2, MOT1, TGL1, TIM44, TAF5, HTZ1, KAP123, PSA1, RPP1B, PIN4, RPL13B, PGK1, RVB2, ATP2, RPS7A, RTC1, DBP9,
RPB2, TTI1, ACS2, COP1, RPS0B, CTF18, NHP6B, MAM3, MMF1, RPP0, RPS12, SPT7, SEC7, KIN28, RTP1, PRE2, RPL38, RPL30, PAA1, ADA2, CDC19, PPH21, RPT1, NOG1, RPS16A,
EST2, MPD2, PTC3, AAT1, AHP1, KRE33, TUB1, PUP2, RPS24B, GIP3, NFI1, TUB3, CMP2, IES2, YBR287W, TOF1, HHF2, SSA1, BDF1, RVS161, PDC1, ARP4, RPT4, APA1, GUS1,
SSE1, BRE5, RFC3, NUP2, KEL2, IES3, SUP35, SHS1, ALA1, RPA135, RPL13A, RBG2, ETT1, SUP45, RPP1A, RPS4A, RPL14B, FRS2, RPT3, WHI3, RPA49, STH1, SBP1, TAH1, ILV3,
TSA1, RPS13, PIL1, MRK1, TRM112, MDM10, MCM6, TRP5, GLY1, CCT4, RPL1A, PRE8, HAL5, RFC2, TIF4631, RPS21A, HTB1, MKT1, SEC5, URB1, IDH2, HMG1, DED1, RPT5, PBP1,
SWC7, MYO2, RRP12, RPL43A, MTR4, HTA2, RPP1, NEW1, PRR1, RPN14, RVB1, WHI4, CTF3, RPS30B, SRP1, PUF3, SEC26, CDC3, ENO2, SPT15, TRP3, RPN1, MCX1, CCT5, RIX7,
NIP1
